Organism: Gallus gallus
Source: Gene Ontology annotations
Aspect: molecular function
Evidence codes: IBA biological aspect of ancestor; IDA direct assay; IEA electronic annotation; IMP mutant phenotype; IPI physical interaction

Genes annotated directly (4):
- SYNM (synemin): enables, IBA; IEA
- ACTN1 (actinin, alpha 1): enables, IMP PMID:19166831; IDA PMID:8037676
- VCL: enables, IDA PMID:8037676
- PXN (paxillin): enables, IPI with VCL PMID:2118142

Genes annotated directly: enables, IEA (7):
CORO2B, CTNNA1, DAG1, DMD, NRAP, RTCB, UTRN

GO term: vinculin binding
Binding to vinculin, a protein found in muscle, fibroblasts, and epithelial cells that binds actin and appears to mediate attachment of actin filaments to integral proteins of the plasma membrane.
Identifier: GO:0017166
Parent terms: is a cytoskeletal protein binding
